Organism: Mus musculus
Source: MSigDB 2026.2.Mm, Mammalian Phenotype Ontology

Members (232):
Abhd11, Abhd6, Actb, Adcy3, Adcyap1r1, Adig, Adipor2, Ahsg, Akap5, Akt2, Ank2, Apoa2, Arrdc3, Azin2, Bad, Bag3, Bcat2, Bmal1, C1qtnf5, C3, Cacna1b, Cacna1c, Cacna1d, Cbl, Ccdc80,
Ccl2, Cd38, Cdk4, Cdkal1, Cebpb, Cers6, Chd7, Chrm3, Clic5, Cnr1, Col1a1, Col5a3, Cpe, Crbn, Creb3, Crtc2, Crtc3, Csf2, Cxcl14, Cyb5r4, Cyp11b1, Dcaf11, Dnajb9, Dok1, Draxin,
E2f1, Eif2ak3, Eif2s1, Elovl6, Ercc1, Fabp1, Fabp4, Ffar1, Ffar2, Fgf23, Foxa1, Foxo6, Fto, G0s2, Gatm, Gcg, Gcgr, Gck, Gckr, Ghr, Gip, Gipr, Glis3, Glo1, Glp1r,
Gnas, Gpam, Gpd2, Gpr119, Gpr142, Gpr27, Gpr39, Gpr68, Gpr82, Gprc6a, Gsk3b, Gt(ROSA)26Sor, Gys2, Helz2, Hif1an, Hmga1, Hmgn3, Hnf1a, Hnf1b, Hrh1, Htr2c, Igf2bp2, Il10, Ildr2, Inpp5k,
Inppl1, Ins2, Insl5, Insm2, Ip6k1, Itprid2, Jmjd8, Kcna3, Kcnh6, Kcnj11, Kl, Klb, Lclat1, Lcorl, Lepr, Lipe, Lmna, Lrig3, Lrp5, Mafa, Manf, Mapk8, Mark2, Mark3, Mark4,
Mbd5, Mchr1, Mgam, Mgat4a, Mgll, Mogat2, Mpc2, Mstn, Ncoa3, Ncor2, Nfe2l1, Nos3, Npy2r, Npy6r, Nr1h4, Nr2c2, Oma1, Onecut1, Or12d17, Or4m1, P2ry14, Pask, Pcsk1, Pcsk2, Pde10a,
Pdia6, Pdx1, Pfkm, Phox2a, Phpt1, Pik3c2b, Pik3r1, Pik3r2, Pitpna, Pla2g1b, Pnlip, Pnpla2, Pnpla7, Pparg, Ppargc1a, Prkaa2, Prkab1, Prkag2, Prkar2b, Ptpn1, Ptpn11, Pttg1, Rab15, Rapgef3, Rasgrf1,
Rbm4, Reep1, Rims2, Rln3, Rps6, Rps6kb1, Samd4, Scd1, Scg3, Sdc3, Sec61a1, Serp1, Sertad2, Sgms1, Sgpp2, Sh2b2, Sidt2, Sik3, Sirt1, Sirt6, Slc13a5, Slc17a9, Slc19a2, Slc25a13, Slc2a2,
Slc30a8, Slc38a3, Slc5a1, Slc5a2, Slc6a19, Slc9b2, Slurp1, Sox4, Sphkap, Spp1, Sra1, Sri, Sstr5, Steap4, Tbc1d4, Tcf7l2, Tcirg1, Tgfb1, Tgm2, Tlr2, Tlr4, Tmem263, Tnf, Tnni3k, Trh,
Trim37, Ucn3, Vgf, Wfs1, Xaf1, Zbtb20, Zmym2

Gene set: MP_DECREASED_CIRCULATING_INSULIN_LEVEL
less than normal levels of insulin in the blood
Exact source: MP:0002727
